Organism: Homo sapiens
Source: Rat Genome Database disease ontology annotations
Evidence codes: EXP inferred from experiment; IAGP association of genotype and phenotype

Genes annotated directly (1):
- SLC30A10 (solute carrier family 30 member 10): EXP from CTD PMID:22341971; IAGP from ClinVar; IAGP from OMIM; 3 more

Disease: hypermanganesemia with dystonia 1
A hypermanganesemia with dystonia that is characterized by increased serum manganese, motor neurodegeneration with extrapyramidal features, polycythemia, and hepatic dysfunction and has material basis in homozygous mutation in the SLC30A10 gene on chromosome 1q41.
Identifier: DOID:0080536
Synonyms: dystonia-parkinsonism, hypermanganesemia, polycythemia, and chronic liver disease; Hepatic Cirrhosis, Dystonia, Polycythaemia, and Hypermanganesaemia; Hepatic Cirrhosis, Dystonia, Polycythemia, and Hypermanganesemia; HMDPC; HMNDYT1; Hypermanganesemia with Dystonia, Polycythemia and Cirrhosis
Parent terms: is a hypermanganesemia with dystonia; is a liver cirrhosis; is a polycythemia
